TRMT112
Homo sapiens, miEAA, NPInter mature

microRNAs (17):
hsa-miR-1306-3p, hsa-miR-154-3p, hsa-miR-15a-3p, hsa-miR-15b-3p, hsa-miR-16-1-3p, hsa-miR-190a-5p, hsa-miR-190b-5p, hsa-miR-195-3p, hsa-miR-338-3p, hsa-miR-382-5p, hsa-miR-424-3p, hsa-miR-485-3p, hsa-miR-487a-3p, hsa-miR-497-3p, hsa-miR-539-3p, hsa-miR-6838-5p, hsa-miR-744-3p
